HEY2
Homo sapiens, miEAA, NPInter mature

microRNAs (19):
- hsa-miR-105-3p
- hsa-miR-1208
- hsa-miR-153-3p
- hsa-miR-181a-3p
- hsa-miR-181b-5p
- hsa-miR-181c-3p
- hsa-miR-181d-5p
- hsa-miR-188-3p
- hsa-miR-324-3p
- hsa-miR-376c-3p
- hsa-miR-4262
- hsa-miR-448
- hsa-miR-450b-3p
- hsa-miR-489-3p
- hsa-miR-493-3p
- hsa-miR-497-3p
- hsa-miR-638
- hsa-miR-769-3p
- hsa-miR-885-3p
